# 7SK snRNP

Organism: Canis lupus familiaris
Source: Gene Ontology annotations
Aspect: cellular component
Evidence codes: IEA electronic annotation

A ribonucleoprotein complex that contains the 7SK snRNA. The 7SK snRNP plays a central role in RNA polymerase II elongation control by regulating the availability of active P-TEFb.

Genes annotated directly (1):
- MEPCE (methylphosphate capping enzyme): part of, IEA

Identifier: GO:0120259
Synonyms: snRNP 7SK
Parent terms: is a small nuclear ribonucleoprotein complex
